Organism: Homo sapiens
Source: TransmiR v3, ChIP-seq

Level 1: binding at a predicted promoter (442):
hsa-let-7a-2, hsa-let-7c, hsa-let-7i, hsa-mir-100, hsa-mir-101-1, hsa-mir-10392, hsa-mir-10393, hsa-mir-10394, hsa-mir-10395, hsa-mir-10396a, hsa-mir-10396b, hsa-mir-10397, hsa-mir-10398, hsa-mir-10400, hsa-mir-10401, hsa-mir-10522, hsa-mir-10523, hsa-mir-10525, hsa-mir-10526, hsa-mir-10a, hsa-mir-11181, hsa-mir-11399, hsa-mir-11401, hsa-mir-1179, hsa-mir-1181,
hsa-mir-1184-1, hsa-mir-1184-2, hsa-mir-1184-3, hsa-mir-1199, hsa-mir-1208, hsa-mir-12113, hsa-mir-12114, hsa-mir-12119, hsa-mir-12122, hsa-mir-12124, hsa-mir-12125, hsa-mir-12126, hsa-mir-12127, hsa-mir-12128, hsa-mir-12136, hsa-mir-1224, hsa-mir-1225, hsa-mir-1228, hsa-mir-1233-2, hsa-mir-1234, hsa-mir-1237, hsa-mir-124-3, hsa-mir-1245b, hsa-mir-1255a, hsa-mir-1258,
hsa-mir-125b-1, hsa-mir-125b-2, hsa-mir-1267, hsa-mir-1268a, hsa-mir-1271, hsa-mir-128-1, hsa-mir-1284, hsa-mir-1289-1, hsa-mir-129-2, hsa-mir-1290, hsa-mir-1293, hsa-mir-1294, hsa-mir-1301, hsa-mir-1302-10, hsa-mir-1302-3, hsa-mir-1305, hsa-mir-130a, hsa-mir-132, hsa-mir-1322, hsa-mir-137, hsa-mir-138-1, hsa-mir-139, hsa-mir-141, hsa-mir-142, hsa-mir-144,
hsa-mir-1469, hsa-mir-146a, hsa-mir-146b, hsa-mir-1470, hsa-mir-150, hsa-mir-151a, hsa-mir-151b, hsa-mir-1538, hsa-mir-181c, hsa-mir-181d, hsa-mir-182, hsa-mir-185, hsa-mir-1914, hsa-mir-192, hsa-mir-193b, hsa-mir-194-1, hsa-mir-194-2, hsa-mir-195, hsa-mir-196a-1, hsa-mir-196a-2, hsa-mir-197, hsa-mir-199a-1, hsa-mir-200c, hsa-mir-204, hsa-mir-208b,
hsa-mir-2116, hsa-mir-212, hsa-mir-215, hsa-mir-218-1, hsa-mir-2355, hsa-mir-2392, hsa-mir-23a, hsa-mir-23b, hsa-mir-24-1, hsa-mir-24-2, hsa-mir-2681, hsa-mir-2682, hsa-mir-26b, hsa-mir-27a, hsa-mir-27b, hsa-mir-2909, hsa-mir-3116-2, hsa-mir-3124, hsa-mir-3125, hsa-mir-3142, hsa-mir-3148, hsa-mir-3155b, hsa-mir-3158-2, hsa-mir-3159, hsa-mir-3164,
hsa-mir-3167, hsa-mir-3174, hsa-mir-3178, hsa-mir-3179-2, hsa-mir-3179-3, hsa-mir-3180-1, hsa-mir-3180-2, hsa-mir-3180-3, hsa-mir-3180-5, hsa-mir-3183, hsa-mir-3184, hsa-mir-3185, hsa-mir-3188, hsa-mir-3190, hsa-mir-3191, hsa-mir-3193, hsa-mir-3194, hsa-mir-3196, hsa-mir-3197, hsa-mir-3200, hsa-mir-320b-1, hsa-mir-320b-2, hsa-mir-320e, hsa-mir-330, hsa-mir-335,
hsa-mir-338, hsa-mir-339, hsa-mir-33b, hsa-mir-345, hsa-mir-34a, hsa-mir-3529, hsa-mir-3605, hsa-mir-3615, hsa-mir-3648-1, hsa-mir-3648-2, hsa-mir-3649, hsa-mir-3657, hsa-mir-3658, hsa-mir-365a, hsa-mir-3661, hsa-mir-3663, hsa-mir-3664, hsa-mir-3666, hsa-mir-3671, hsa-mir-3675, hsa-mir-3678, hsa-mir-3686, hsa-mir-3688-2, hsa-mir-3691, hsa-mir-3714,
hsa-mir-371b, hsa-mir-375, hsa-mir-3908, hsa-mir-3913-1, hsa-mir-3913-2, hsa-mir-3919, hsa-mir-3925, hsa-mir-3928, hsa-mir-3943, hsa-mir-4251, hsa-mir-4253, hsa-mir-4254, hsa-mir-4256, hsa-mir-4258, hsa-mir-4260, hsa-mir-4267, hsa-mir-4294, hsa-mir-4296, hsa-mir-4297, hsa-mir-4301, hsa-mir-4304, hsa-mir-4316, hsa-mir-4322, hsa-mir-4324, hsa-mir-4420,
hsa-mir-4421, hsa-mir-4425, hsa-mir-4437, hsa-mir-4443, hsa-mir-4450, hsa-mir-4464, hsa-mir-4473, hsa-mir-4474, hsa-mir-4478, hsa-mir-4481, hsa-mir-4484, hsa-mir-4487, hsa-mir-4488, hsa-mir-4492, hsa-mir-4497, hsa-mir-449a, hsa-mir-449b, hsa-mir-449c, hsa-mir-4505, hsa-mir-4508, hsa-mir-4513, hsa-mir-4514, hsa-mir-4515, hsa-mir-451a, hsa-mir-4521,
hsa-mir-4522, hsa-mir-4526, hsa-mir-4527, hsa-mir-4530, hsa-mir-4531, hsa-mir-4536-2, hsa-mir-4638, hsa-mir-4640, hsa-mir-4642, hsa-mir-4645, hsa-mir-4652, hsa-mir-4654, hsa-mir-4656, hsa-mir-4660, hsa-mir-4664, hsa-mir-4666a, hsa-mir-4667, hsa-mir-4671, hsa-mir-4672, hsa-mir-4674, hsa-mir-4681, hsa-mir-4683, hsa-mir-4695, hsa-mir-4705, hsa-mir-4706,
hsa-mir-4712, hsa-mir-4714, hsa-mir-4716, hsa-mir-4729, hsa-mir-4731, hsa-mir-4732, hsa-mir-4736, hsa-mir-4739, hsa-mir-4740, hsa-mir-4741, hsa-mir-4746, hsa-mir-4753, hsa-mir-4754, hsa-mir-4756, hsa-mir-4757, hsa-mir-4761, hsa-mir-4764, hsa-mir-4766, hsa-mir-4767, hsa-mir-4771-2, hsa-mir-4772, hsa-mir-4783, hsa-mir-4787, hsa-mir-4793, hsa-mir-4794,
hsa-mir-4796, hsa-mir-4797, hsa-mir-4802, hsa-mir-483, hsa-mir-487a, hsa-mir-497, hsa-mir-5003, hsa-mir-5004, hsa-mir-5008, hsa-mir-504, hsa-mir-5087, hsa-mir-5088, hsa-mir-5186, hsa-mir-5188, hsa-mir-5190, hsa-mir-548aa-2, hsa-mir-548ac, hsa-mir-548ah, hsa-mir-548ai, hsa-mir-548au, hsa-mir-548ay, hsa-mir-548c, hsa-mir-548d-2, hsa-mir-548h-5, hsa-mir-548n,
hsa-mir-548u, hsa-mir-548v, hsa-mir-548x-2, hsa-mir-548z, hsa-mir-551a, hsa-mir-551b, hsa-mir-556, hsa-mir-5571, hsa-mir-5586, hsa-mir-561, hsa-mir-564, hsa-mir-568, hsa-mir-5680, hsa-mir-5684, hsa-mir-5687, hsa-mir-5689, hsa-mir-569, hsa-mir-5693, hsa-mir-5696, hsa-mir-5703, hsa-mir-5704, hsa-mir-5708, hsa-mir-575, hsa-mir-5787, hsa-mir-582,
hsa-mir-592, hsa-mir-601, hsa-mir-603, hsa-mir-604, hsa-mir-6068, hsa-mir-607, hsa-mir-6077, hsa-mir-6080, hsa-mir-6081, hsa-mir-6090, hsa-mir-611, hsa-mir-6129, hsa-mir-6131, hsa-mir-6132, hsa-mir-615, hsa-mir-639, hsa-mir-646, hsa-mir-647, hsa-mir-6500, hsa-mir-6505, hsa-mir-6508, hsa-mir-651, hsa-mir-6511a-2, hsa-mir-6511b-2, hsa-mir-6515,
hsa-mir-6529, hsa-mir-657, hsa-mir-659, hsa-mir-661, hsa-mir-663a, hsa-mir-670, hsa-mir-6716, hsa-mir-6724-1, hsa-mir-6724-2, hsa-mir-6724-3, hsa-mir-6724-4, hsa-mir-6730, hsa-mir-6737, hsa-mir-6751, hsa-mir-6756, hsa-mir-6757, hsa-mir-6762, hsa-mir-6764, hsa-mir-6770-2, hsa-mir-6771, hsa-mir-6773, hsa-mir-6774, hsa-mir-6775, hsa-mir-6777, hsa-mir-6782,
hsa-mir-6784, hsa-mir-6788, hsa-mir-6791, hsa-mir-6796, hsa-mir-6810, hsa-mir-6814, hsa-mir-6823, hsa-mir-6826, hsa-mir-6827, hsa-mir-6828, hsa-mir-6829, hsa-mir-6837, hsa-mir-6842, hsa-mir-6859-2, hsa-mir-6860, hsa-mir-6861, hsa-mir-6870, hsa-mir-6871, hsa-mir-6872, hsa-mir-6876, hsa-mir-6880, hsa-mir-6881, hsa-mir-6883, hsa-mir-6886, hsa-mir-6887,
hsa-mir-6892, hsa-mir-7-1, hsa-mir-7-2, hsa-mir-7150, hsa-mir-7151, hsa-mir-7153, hsa-mir-7155, hsa-mir-7156, hsa-mir-7159, hsa-mir-718, hsa-mir-759, hsa-mir-760, hsa-mir-7703, hsa-mir-7706, hsa-mir-7845, hsa-mir-7846, hsa-mir-7848, hsa-mir-7849, hsa-mir-7851, hsa-mir-7855, hsa-mir-7973-2, hsa-mir-7977, hsa-mir-8052, hsa-mir-8065, hsa-mir-8066,
hsa-mir-8067, hsa-mir-8070, hsa-mir-8076, hsa-mir-8078, hsa-mir-8089, hsa-mir-9-2, hsa-mir-9-3, hsa-mir-92b, hsa-mir-938, hsa-mir-942, hsa-mir-9851, hsa-mir-9898, hsa-mir-9899, hsa-mir-9900, hsa-mir-9903, hsa-mir-9986, hsa-mir-99a

Level 2: binding at a promoter supported by high-throughput data (425):
hsa-mir-6776, hsa-mir-3613, hsa-mir-4320, hsa-mir-6848, hsa-mir-548o-2, hsa-mir-22, hsa-mir-6721, hsa-mir-6854, hsa-mir-3655, hsa-mir-6766, hsa-mir-548k, hsa-mir-6727, hsa-mir-5579, hsa-mir-4773-1, hsa-mir-30e, hsa-mir-3677, hsa-mir-6819, hsa-mir-4648, hsa-mir-6084, hsa-mir-6858, hsa-mir-6511b-1, hsa-mir-2277, hsa-mir-941-2, hsa-mir-4721, hsa-mir-3153,
hsa-mir-6075, hsa-mir-191, hsa-mir-3929, hsa-mir-6747, hsa-mir-3137, hsa-let-7d, hsa-mir-340, hsa-mir-620, hsa-mir-4470, hsa-mir-4803, hsa-mir-6783, hsa-mir-3162, hsa-mir-4647, hsa-mir-3146, hsa-mir-4435-2, hsa-mir-6781, hsa-mir-4724, hsa-mir-5094, hsa-mir-1302-5, hsa-mir-4315-2, hsa-mir-1302-4, hsa-mir-4700, hsa-mir-6825, hsa-mir-4657, hsa-mir-6873,
hsa-mir-4444-1, hsa-mir-1227, hsa-mir-28, hsa-mir-6735, hsa-mir-589, hsa-mir-641, hsa-mir-576, hsa-mir-3122, hsa-mir-6793, hsa-mir-3127, hsa-mir-548e, hsa-mir-193a, hsa-mir-4744, hsa-mir-4723, hsa-mir-6878, hsa-mir-4673, hsa-mir-6874, hsa-mir-3192, hsa-mir-99b, hsa-mir-616, hsa-mir-6789, hsa-mir-6866, hsa-mir-6891, hsa-mir-4727, hsa-mir-586,
hsa-mir-5096, hsa-mir-6124, hsa-mir-4782, hsa-mir-4680, hsa-mir-762, hsa-mir-6769a, hsa-mir-2467, hsa-mir-6885, hsa-mir-614, hsa-mir-5090, hsa-mir-548j, hsa-mir-583, hsa-mir-3940, hsa-mir-7158, hsa-mir-4500, hsa-mir-6806, hsa-mir-16-1, hsa-mir-6750, hsa-mir-6882, hsa-mir-3939, hsa-mir-4658, hsa-mir-621, hsa-mir-4781, hsa-mir-1281, hsa-mir-6125,
hsa-mir-593, hsa-mir-3620, hsa-mir-4651, hsa-mir-301a, hsa-mir-6846, hsa-mir-3607, hsa-mir-1292, hsa-mir-4663, hsa-mir-365b, hsa-mir-148b, hsa-mir-1539, hsa-mir-4479, hsa-mir-4999, hsa-mir-6833, hsa-mir-939, hsa-mir-4745, hsa-mir-6893, hsa-mir-3115, hsa-mir-7111, hsa-mir-6850, hsa-mir-1304, hsa-mir-30b, hsa-mir-6824, hsa-mir-3621, hsa-mir-548b,
hsa-mir-1200, hsa-mir-6812, hsa-mir-609, hsa-mir-4467, hsa-mir-4448, hsa-mir-5194, hsa-mir-5010, hsa-mir-6845, hsa-mir-4480, hsa-mir-4263, hsa-mir-5582, hsa-let-7e, hsa-mir-3662, hsa-mir-1278, hsa-mir-7152, hsa-mir-4453, hsa-mir-4440, hsa-mir-4668, hsa-mir-6835, hsa-mir-4632, hsa-mir-612, hsa-mir-1287, hsa-mir-8086, hsa-mir-1180, hsa-mir-4519,
hsa-mir-4424, hsa-mir-635, hsa-mir-3140, hsa-mir-943, hsa-mir-640, hsa-mir-6853, hsa-mir-6838, hsa-mir-6748, hsa-mir-15a, hsa-mir-876, hsa-mir-941-5, hsa-mir-4749, hsa-mir-1183, hsa-mir-1236, hsa-mir-877, hsa-mir-383, hsa-mir-8072, hsa-mir-1291, hsa-mir-4461, hsa-mir-3944, hsa-mir-2278, hsa-mir-6847, hsa-mir-7976, hsa-mir-6502, hsa-mir-3165,
hsa-mir-187, hsa-mir-1288, hsa-mir-5695, hsa-mir-5089, hsa-mir-3611, hsa-mir-3170, hsa-mir-1250, hsa-mir-6798, hsa-mir-484, hsa-mir-4722, hsa-mir-6734, hsa-mir-6807, hsa-mir-578, hsa-mir-6786, hsa-mir-499a, hsa-mir-425, hsa-mir-744, hsa-mir-550a-1, hsa-mir-5047, hsa-mir-223, hsa-mir-1537, hsa-mir-608, hsa-mir-553, hsa-mir-6869, hsa-mir-6749,
hsa-mir-7705, hsa-mir-4285, hsa-mir-873, hsa-mir-4784, hsa-mir-761, hsa-mir-6770-3, hsa-mir-8077, hsa-mir-1343, hsa-mir-6759, hsa-mir-6799, hsa-mir-6752, hsa-mir-6862-2, hsa-mir-125a, hsa-mir-6849, hsa-mir-4434, hsa-mir-6763, hsa-mir-6816, hsa-mir-6516, hsa-mir-103a-2, hsa-mir-4677, hsa-mir-3651, hsa-mir-4768, hsa-mir-7843, hsa-mir-1296, hsa-mir-6506,
hsa-mir-378g, hsa-mir-8085, hsa-mir-3126, hsa-mir-3179-1, hsa-mir-6513, hsa-mir-941-1, hsa-mir-937, hsa-mir-3914-2, hsa-mir-6832, hsa-mir-106b, hsa-let-7f-1, hsa-mir-4795, hsa-mir-3133, hsa-mir-4323, hsa-mir-3690-1, hsa-mir-4688, hsa-mir-5581, hsa-mir-1909, hsa-mir-6879, hsa-mir-491, hsa-mir-4800, hsa-mir-21, hsa-mir-29c, hsa-mir-6852, hsa-mir-6743,
hsa-mir-3960, hsa-mir-29b-2, hsa-mir-1273c, hsa-mir-636, hsa-mir-6831, hsa-mir-6809, hsa-mir-4489, hsa-mir-3909, hsa-mir-5187, hsa-mir-4646, hsa-mir-3181, hsa-mir-940, hsa-mir-6836, hsa-mir-634, hsa-mir-6865, hsa-mir-4655, hsa-mir-2861, hsa-mir-658, hsa-mir-3610, hsa-mir-30d, hsa-mir-4447, hsa-mir-6857, hsa-mir-3680-2, hsa-mir-6840, hsa-mir-566,
hsa-mir-6732, hsa-mir-4528, hsa-mir-320a, hsa-mir-6817, hsa-mir-6805, hsa-mir-186, hsa-mir-4498, hsa-mir-1908, hsa-mir-874, hsa-mir-3684, hsa-mir-3155a, hsa-mir-4798, hsa-mir-941-3, hsa-mir-3138, hsa-mir-4274, hsa-mir-3680-1, hsa-mir-6779, hsa-mir-7978, hsa-mir-3064, hsa-mir-4535, hsa-mir-6509, hsa-mir-6731, hsa-mir-6726, hsa-mir-5697, hsa-mir-6758,
hsa-mir-4485, hsa-mir-4750, hsa-let-7a-1, hsa-mir-6834, hsa-mir-1226, hsa-mir-6802, hsa-mir-4639, hsa-mir-638, hsa-mir-4287, hsa-mir-6770-1, hsa-mir-4738, hsa-mir-585, hsa-mir-580, hsa-mir-3177, hsa-mir-548aw, hsa-mir-4709, hsa-mir-7974, hsa-mir-4506, hsa-mir-6741, hsa-mir-941-4, hsa-mir-6821, hsa-mir-3179-4, hsa-mir-324, hsa-mir-218-2, hsa-mir-3135a,
hsa-mir-626, hsa-mir-3157, hsa-mir-591, hsa-mir-637, hsa-mir-7844, hsa-mir-5091, hsa-mir-7-3, hsa-mir-4441, hsa-mir-1303, hsa-mir-769, hsa-mir-3150a, hsa-mir-1238, hsa-mir-664b, hsa-mir-6859-3, hsa-mir-4511, hsa-mir-643, hsa-mir-7109, hsa-mir-628, hsa-mir-6801, hsa-mir-1229, hsa-mir-3654, hsa-mir-708, hsa-mir-4748, hsa-mir-4459, hsa-mir-25,
hsa-mir-4687, hsa-mir-6855, hsa-mir-3656, hsa-mir-1273d, hsa-mir-101-2, hsa-mir-6822, hsa-mir-1273h, hsa-mir-3158-1, hsa-mir-4669, hsa-mir-4512, hsa-mir-3189, hsa-mir-5706, hsa-mir-6753, hsa-mir-5584, hsa-mir-6794, hsa-mir-3942, hsa-mir-550a-2, hsa-mir-623, hsa-mir-3679, hsa-let-7g, hsa-mir-581, hsa-mir-4435-1, hsa-mir-6739, hsa-mir-4504, hsa-mir-454,
hsa-mir-629, hsa-mir-1976, hsa-mir-93, hsa-mir-7847, hsa-mir-6797, hsa-mir-625, hsa-mir-4725, hsa-mir-6787, hsa-mir-6889, hsa-mir-6790, hsa-mir-147b, hsa-mir-6862-1, hsa-mir-1286, hsa-mir-548at, hsa-mir-423, hsa-mir-1913, hsa-mir-648, hsa-mir-630, hsa-mir-6844, hsa-mir-3614, hsa-mir-6514, hsa-mir-4775, hsa-mir-548f-1, hsa-mir-6511a-1, hsa-mir-378d-2,
hsa-mir-455, hsa-mir-30c-1, hsa-mir-4769, hsa-mir-196b, hsa-mir-6803, hsa-mir-3652, hsa-mir-6772, hsa-mir-6813, hsa-mir-6804, hsa-mir-1825, hsa-mir-6843, hsa-mir-3922, hsa-mir-4698, hsa-mir-3659, hsa-mir-3916, hsa-mir-6818, hsa-mir-4482, hsa-mir-5690, hsa-mir-558, hsa-mir-3128, hsa-mir-671, hsa-mir-5009, hsa-mir-6864, hsa-mir-4517, hsa-mir-31

Transcription factor: SMC3 (structural maintenance of chromosomes 3)
